microRNA set: ART3
Species: Homo sapiens
Database: miEAA, NPInter mature

microRNAs (44):
hsa-miR-16-1-3p, hsa-miR-653-5p, hsa-miR-296-3p, hsa-miR-516b-3p, hsa-miR-145-3p, hsa-miR-3118, hsa-miR-631, hsa-miR-4308, hsa-miR-3148, hsa-miR-103a-2-5p, hsa-miR-138-2-3p, hsa-miR-4328, hsa-miR-744-3p, hsa-miR-15b-3p, hsa-miR-518c-3p, hsa-miR-619-3p, hsa-miR-1229-3p, hsa-miR-642a-5p, hsa-miR-1202, hsa-miR-664a-3p, hsa-miR-875-3p, hsa-miR-3116, hsa-miR-490-3p, hsa-miR-3145-3p, hsa-miR-554,
hsa-miR-1299, hsa-miR-380-3p, hsa-miR-195-3p, hsa-miR-15a-3p, hsa-miR-107, hsa-miR-205-3p, hsa-miR-497-3p, hsa-miR-3194-5p, hsa-miR-563, hsa-miR-3115, hsa-miR-607, hsa-miR-4254, hsa-miR-424-3p, hsa-miR-616-3p, hsa-miR-2115-3p, hsa-miR-134-5p, hsa-miR-373-3p, hsa-miR-3164, hsa-miR-1910-5p
